Gene set: SUP-B15
Species: Homo sapiens
Database: Harmonizome dataset Klijn et al., Nat. Biotechnol., 2015 Cell Line Gene CNV Profiles
Description: disease: acute lymphoblastic leukemia (Cell Line Ontology, CLO_0009161)
Set type: cell line
Association: gene-cell line associations by copy number variation of gene across cell lines
Measurement: copy number variation by microarray

High copy number (170):
LOC100505718, C8orf34, LOC100130301, LOC100505739, EYA1, LOC100288310, NCOA2, TRAM1, LOC286190, LOC392232, LACTB2, XKR9, KCNB2, ZFHX4, ZFHX4-AS1, PEX2, HEY1, MIR2052, FLJ39080, UBE2W, TMEM70, ELOC, LY96, MRPS28, PI15,
TPD52, GDAP1, IMPA1, SLC10A5, ZFAND1, CHMP4C, MIR5681B, MIR5681A, IL7, CRISPLD1, STMN2, ZC2HC1A, PKIA, SNX16, STAU2, SYT14, PAG1, ZNF704, FABP5, HNF4G, MIR5708, FABP12, FABP4, FABP9, PMP2,
SULF1, ZBTB10, PHF20L1, TMEM71, LRRC24, LRRC14, RECQL4, ARHGAP39, C8orf82, OR2L8, PPP1R16A, GPT, SLC33A2, OR2T8, ZNF251, RPL8, ZNF34, CR1, ZNF670, LINC00862, ZNF281, MROH1, HGH1, FOXH1, KIFC2,
ERO1B, BOP1, HSF1, LINC02897, ZNF669, ZFTRAF1, KCNK2, SCX, ZNF517, LOC100130027, SCCPDH, CNST, PRDM14, DGAT1, TONSL, LOC100129596, KIF28P, LOC286189, SLCO5A1, PTPRC, SLC39A4, VPS28, SCRT1, CATSPERQ, FBXL6,
ZNF124, CPSF1, MIR1234, SLC52A2, MIR939, ADCK5, PREX2, SDCBPP2, DNAAF11, ZNF7, DISP1, LOC255654, TFB2M, TERF1, CCNQP1, MIR181B1, MIR181A1, MIR181A1HG, SBSPON, COMMD5, CFH, CFHR3, ZNF250, CFHR1, MSC,
JPH1, CFHR5, ZNF16, CR1L, TRPA1, TARBP1, DNAH14, CFHR2, LOC100132891, COA6, RGS21, C8orf33, CFHR4, RDH10, STAU2-AS1, RPL7, LOC440704, RGS18, ZNF252P-AS1, ZNF252P, TMED10P1, WDR97, CDH17, OSR2, MIR875,
MIR599, PTK2, MIR151A, YWHAZ, PKHD1L1, ODF1, EFR3A, SMYD3, RIMS2, TRHR, CA8, ENY2, NUDCD1, ATP6V1C1, STK3, EBAG9, MIR2053, GRHL2, USH2A, ZNF670-ZNF695

Low copy number (439):
SNORD56B, LINC00880, LINC00881, IL12A, LOC100287290, RARRES1, KCNAB1-AS2, KCNAB1, IFT80, C3orf80, MIR16-2, TRIM59, MIR15B, SMC4, ARL14, PPM1L, SCARNA7, KPNA4, B3GALNT1, KCNAB1-AS1, CCNL1, RHCG, SCHIP1, SSR3, IQCJ-SCHIP1,
GFM1, LINC00928, MLF1, NMD3, OTOL1, LOC100507537, VEPH1, SPTSSB, SHOX2, TIPARP-AS1, LINC00886, PA2G4P4, PLCH1, GMPS, LEKR1, SLC66A1LP, MIR3919, SLC33A1, MME, PTX3, TIPARP, ARHGEF26, MISO1, LXN, ARHGEF26-AS1,
P2RY1, RAP2B, NTRK3-AS1, TTC9, ISG20, VRTN, ABCD4, ACAN, RSRC1, HAPLN3, MFSD1, GPR149, IQCJ, DHX36, LINC02877, NTRK3, MIR4505, MFGE8, RPS6KL1, RLBP1, MBNL1, CCDC177, MIR1179, AEN, MIR3529,
MIR7-2, MRPS11, MRPL46, DET1, PLEKHD1, SUSD6, PNMA1, DLST, ERG28, PIGH, BTG1, PLEKHH1, LINC00520, LINC01619, RPL13AP3, ACOT4, ACOT2, ACOT1, ABHD2, TMEM229B, MBNL1-AS1, PGF, HEATR4, ACOT6, TICRR,
ALKBH1, SLC8A3, PEX11A, PLIN1, KIF7, TTLL5, RDH12, LYSMD4, FANCI, ARG2, VTI1B, RDH11, RIOX1, NUMB, ADAM20, NR2F2, SLIRP-OT1, ZFYVE26, PSEN1, SLIRP, TMEM14EP, MAPK1IP1L, GNPTG, BAIAP3, TSR3,
DNAL1, MIR5694, SOCS4, LGALS3, PELI2, LOC100289511, SRSF5, SLC10A1, SPATA8, SPATA8-AS1, LOC100506358, PAPLN, PLEK2, ADAM20P1, ADAM21, SNW1, LOC100507217, WDHD1, EIF2B2, MIR1469, OTX2, MED6, ARMH4, MLH3, MIR4714,
RBM25, MIR3175, LINC01192, GPR135, L3HYPDH, UQCC4, UNKL, CCDC154, ERH, UBE2I, SLC35F4, KTN1, SIX1, SLC39A9, SYNJ2BP, SYNJ2BP-COX16, CCDC198, NR2F2-AS1, JKAMP, OTX2-AS1, DNM1P46, LETR1, LINC00052, SIPA1L1, GPHB5,
COX16, LOC145474, RHOJ, LOC100507311, CACNA1H, KTN1-AS1, LRRC9, TPSG1, TPSB2, TPSAB1, LINC00924, DHRS7, C1QTNF8, SIX6, PCNX4, ADAM21P1, NAA30, PPM1A, TMEM260, ACTR10, ARID4A, PSMA3, PSMA3-AS1, LINC00923, DAAM1,
ARRDC4, SSTR5, SSTR5-AS1, PRR25, WDR24, FBXL16, METRN, GS52, DACT1, TPSD1, ESR2, C14orf39, PCNX1, MSLN, CIAO3, RPUSD1, MSLNL, CHTF18, GNG13, MIR662, CCDC78, ANTKMT, HAGHL, JMJD8, SLC38A6,
RGS6, STUB1, SYNE2, SIX4, EIF2S1, MTRNR2L1, TRIM45, HSPA2, ZBTB1, KIAA0586, TOMM20L, TIMM9, MIR548H1, TRMT5, AKAP5, ZBTB25, MTHFD1, NGF, KCNH5, TEX21P, PPP1R36, ATP1A1-AS1, ATP1A1, CCDC196, TENT5C,
MIDEAS, RAB40C, TBX15, PPP2R5E, PIGQ, COMMD8, RHBDL1, SGPP1, WDR89, MNAT1, RHOT2, LOC100287175, MCRIP2, WDR90, LOC100130285, WFIKKN1, METTL26, PRR35, NHLRC4, AP5M1, ATP6V1D, TSPAN2, LOC100506459, ERG, VTCN1,
MAB21L3, VANGL1, EXOC5, FUT8-AS1, CD58, FLJ36000, RAB11FIP3, CAPN15, MIR3176, PALS1, SYNDIG1L, MIR548AC, EMBP1, CD101, WARS2, DECR2, MIR942, TTF2, LINC00235, MIR5587, MIR625, LINC02167, RNA5SP411, PTPN1, GRSF1,
UBE2MP1, CASQ2, GPHN, NME4, MRPL28, LOC100134368, PGAP6, LOC100130700, LOC146481, LOC283914, FUT8, LOC100505948, MGC34800, SPAG17, NHLH2, GARIN2, MEF2A, SLC22A15, CHD2, VPREB1, WDR3, GDAP2, TSHB, PALLD, RGS11,
ARHGDIG, PDIA2, CPE, FLVCR2, MAN1A2, MIR578, BCAS2, DENND2C, GK3, AMPD1, NRAS, TRIM60, TRIM61, FAM218A, KLHL2, MSMO1, CSDE1, DDX60L, APELA, TMEM192, SP3, CBR4, LOC100506085, SIKE1, SH3RF1,
MFAP3L, ANP32CP, SMIM31, IGF1R, AADAT, SMOC1, DLGAP5, DDX60, ANXA10, FAM27E5, SYCP1, NEK1, TLL1, CLCN3, FAM234A, SPOCK3, HPF1, DCTD, CLDN24, HSP90AA6P, CLCN7, RAD51B, GALNT16, IGSF3, LOC100506122,
LOC100506107, FAT1, GALNT7, SPTLC2, GALNTL6, MIR548T, SCRG1, VSX2, HMGB2, SAP30, HPGD, CIBAR1P2, MIR5194, MIR4276, ASB5, WWC2-AS2, CDKN2AIP, LOC389247, ING2, WWC2, CLDN22, GLRA3, FBXO8, ADAM29, SORBS2,
CEP44, VEGFC, SPATA4, SPCS3, GPM6A, AGA, SNX25, NEIL3, LRP2BP, SLC25A4, WDR17, AXIN1, CFAP97, LINC01098, TLR3, F11, MTNR1A, F11-AS1, CCDC110, ANKRD37, UFSP2, HSP90AA4P, FAM149A, CYP4V2, KLKB1,
RWDD4, CFAP96, FLJ38576, LOC339975, ZFP42, TENM3, TRIML1, LOC100506272, TRIML2, TRAPPC11, LINC01060, MGC45800, MIR1305, WDR93
